GO term: alpha-beta T cell lineage commitment
Species: Sus scrofa
Database: Gene Ontology annotations
Description: The process in which a pro-T cell becomes committed to becoming an alpha-beta T cell.
Identifier: GO:0002363
Synonyms: alpha-beta T lymphocyte lineage commitment; alpha-beta T-cell lineage commitment; alpha-beta T-lymphocyte lineage commitment
Parent terms: is a T cell lineage commitment; part of alpha-beta T cell differentiation
Child terms with annotated genes: NK T cell lineage commitment (1); CD4-positive, alpha-beta T cell lineage commitment (12); CD8-positive, alpha-beta T cell lineage commitment (1)
Aspect: biological process
Evidence codes: IEA electronic annotation; ISS sequence or structural similarity

Genes annotated directly (1):
- RHOA (ras homolog family member A): involved in, ISS; IEA

Further genes annotated to more specific terms (12):
TOX IL6R LY9 SLAMF6 MTOR CTSV IRF4 BATF SPN STAT3 TBX21 IL6
